Organism: Homo sapiens
Source: miEAA, NPInter precursor

microRNAs (5):
- hsa-mir-107
- hsa-mir-6838
- hsa-mir-99a
- hsa-mir-150
- hsa-mir-99b

microRNA set: AMDHD2
